Therapeutic Target Database, clinical trial target

Drugs by highest clinical status
Phase 3: Bindarit (inhibitor)
Phase 2: Carlumab; NOX-E36 (inhibitor)
Phase 1: CNTO888
Discontinued in Phase 1: ABN-912
Preclinical: MCP-1 (inhibitor); RS-504393 (inhibitor)

Function: Signals through binding and activation of CCR2 and induces a strong chemotactic response and mobilization of intracellular calcium ions. Exhibits a chemotactic activity for monocytes and basophils but not neutrophils or eosinophils. May be involved in the recruitment of monocytes into the arterial wall during the disease process of atherosclerosis. Acts as a ligand for C-C chemokine receptor CCR2.
Class: Cytokine: CC chemokine
Synonyms: Small-inducible cytokine A2; SCYA2; Monocyte secretory protein JE; Monocyte chemotactic protein 1; Monocyte chemoattractant protein-1; Monocyte Chemoattractant Protein 1; MCP1; MCP-1; MCAF; HC11; C-C motif chemokine 2
Gene: CCL2
Target: Monocyte chemotactic and activating factor (CCL2)
